# Congenital muscular dystrophy (disorder)

Organism: Homo sapiens
Source: Enrichr library DisGeNET
Set type: genes associated with a disease
Resource: https://www.disgenet.org

Genes (66):
- TTN (titin)
- DPM3 (dolichyl-phosphate mannosyltransferase subunit 3, regulatory)
- SELENON (selenoprotein N)
- CHKA (choline kinase alpha)
- AGK (acylglycerol kinase)
- TRIM32 (tripartite motif containing 32)
- B3GALNT2 (beta-1,3-N-acetylgalactosaminyltransferase 2)
- XRCC6 (X-ray repair cross complementing 6)
- SGCB (sarcoglycan beta)
- ZMPSTE24 (zinc metallopeptidase STE24)
- SMN2 (survival of motor neuron 2, centromeric)
- SGCA (sarcoglycan alpha)
- FKTN (fukutin)
- EMD (emerin)
- CRPPA (CDP-L-ribitol pyrophosphorylase A)
- SGCD (sarcoglycan delta)
- TCAP (titin-cap)
- LARGE1 (LARGE xylosyl- and glucuronyltransferase 1)
- DOK7 (docking protein 7)
- COL4A2 (collagen type IV alpha 2 chain)
- POMT1 (protein O-mannosyltransferase 1)
- COL4A1 (collagen type IV alpha 1 chain)
- PLEC (plectin)
- LMNA (lamin A/C)
- SGCG (sarcoglycan gamma)
- DYSF (dysferlin)
- MYMK (myomaker, myoblast fusion factor)
- DUX4 (double homeobox 4)
- ITGA7 (integrin subunit alpha 7)
- INPP5K (inositol polyphosphate-5-phosphatase K)
- SMCHD1 (structural maintenance of chromosomes flexible hinge domain containing 1)
- COL6A3 (collagen type VI alpha 3 chain)
- POMGNT2 (protein O-linked mannose N-acetylglucosaminyltransferase 2 (beta 1,4-))
- SYNE1 (spectrin repeat containing nuclear envelope protein 1)
- ANO5 (anoctamin 5)
- CAV3 (caveolin 3)
- DOLK (dolichol kinase)
- DTNA (dystrobrevin alpha)
- FKBP14 (FKBP prolyl isomerase 14)
- DPM1 (dolichyl-phosphate mannosyltransferase subunit 1, catalytic)
- DPM2 (dolichyl-phosphate mannosyltransferase subunit 2, regulatory)
- B4GAT1 (beta-1,4-glucuronyltransferase 1)
- SMN1 (survival of motor neuron 1, telomeric)
- SYNE2 (spectrin repeat containing nuclear envelope protein 2)
- TMEM43 (transmembrane protein 43)
- FKRP (fukutin related protein)
- POMT2 (protein O-mannosyltransferase 2)
- RYR1 (ryanodine receptor 1)
- CAPN3 (calpain 3)
- BGN (biglycan)
- COL12A1 (collagen type XII alpha 1 chain)
- CHKB (choline kinase beta)
- COL6A2 (collagen type VI alpha 2 chain)
- POMK (protein O-mannose kinase)
- MICU1 (mitochondrial calcium uptake 1)
- TRAPPC11 (trafficking protein particle complex subunit 11)
- GMPPB (GDP-mannose pyrophosphorylase B)
- COL6A1 (collagen type VI alpha 1 chain)
- ACTA1 (actin alpha 1, skeletal muscle)
- DMD (dystrophin)
- PABPN1 (poly(A) binding protein nuclear 1)
- POMGNT1 (protein O-linked mannose N-acetylglucosaminyltransferase 1 (beta 1,2-))
- HRAS (HRas proto-oncogene, GTPase)
- DAG1 (dystroglycan 1)
- LAMA2 (laminin subunit alpha 2)
- TTN-AS1 (TTN antisense RNA 1)
